Carnitine Palmitoyl Transferase Deficiency I
Mus musculus, PathWhiz, Enrichment Map gene sets

Identifier: PW000514
Note: members projected from human orthologs

Genes (14):
Acaa2, Acadl, Acadm, Acads, Acadsb, Acadvl, Acat1, Acsl1, Cpt1a, Cpt2, Echs1, Gcdh, Hadha, Hadhb
